DNA damage response
Bos taurus, Gene Ontology annotations

Any process that results in a change in state or activity of a cell (in terms of movement, secretion, enzyme production, gene expression, etc.) as a result of a stimulus indicating damage to its DNA from environmental insults or errors during metabolism.

Identifier: GO:0006974
Synonyms: cellular DNA damage response; cellular response to DNA damage stimulus; response to genotoxic stress
Parent terms: is a cellular response to stress
Child terms with annotated genes: DNA repair (316); DNA damage tolerance (25); intrinsic apoptotic signaling pathway in response to DNA damage (33); signal transduction in response to DNA damage (88); telomere maintenance in response to DNA damage (9); DNA repair-dependent chromatin remodeling (22); broken chromosome clustering (1)
Aspect: biological process
Further genes annotated only to more specific terms: 327
Evidence codes: IBA biological aspect of ancestor; IEA electronic annotation; ISS sequence or structural similarity

Genes annotated directly (6):
- TIPIN (TIMELESS interacting protein): involved in, IEA; IBA
- FAAP20 (FA core complex associated protein 20): involved in, IBA; ISS
- SLF1 (SMC5-SMC6 complex localization factor 1): involved in, IEA; ISS; IBA
- BRAT1 (BRCA1 associated ATM activator 1): involved in, IEA; IBA
- ETAA1 (ETAA1 activator of ATR kinase): involved in, ISS; IBA; IEA
- OARD1 (O-acyl-ADP-ribose deacylase 1): involved in, ISS; IBA; IEA

Genes annotated directly: involved in, IEA (86):
NPAS2, NEK4, ZC3H12A, PIAS1, HROB, BRCA2, WAC, HMCES, BLM, FANCL, UBQLN4, MACROD2, SPINDOC, TRIM28, YAP1, TIMELESS, ABL1, MSL2, BKGD, CASP9, TOPORS, TAOK1, ZBTB1, NRDE2, MTREX,
NFAT5, RAD18, F6R8Z4, INO80, PARP2, KAT5, CIP2A, MORC2, RIF1, MAPK15, DGCR8, PHF13, RFWD3, ZBTB38, POLQ, RBBP6, GNL1, SETX, MBD4, YY1, DTL, USP47, PAXX, RAD51AP1, BRCA1,
CYREN, AFF1, TAOK2, FBXO45, RAD17, ATR, CDKN1A, PIDD1, WRN, XRCC5, INTS3, ATF2, VAV3, CHEK1, CIB1, FBXO5, BOD1L1, METTL3, NOP53, CTLA4, PRKCD, NIPBL, DYRK2, SPDYA, TAOK3,
ATM, BCLAF1, ZBTB40, NBN, REV3L, NEIL1, TOP2A, ZBTB4, BBC3, SUSD6, PMAIP1

Genes annotated directly: involved in, IBA (15):
CSNK2A2, CUL4A, FANCF, G3X6P7, MEN1, PLK5, POLE3, PPP4R3A, PPP4R3B, SHPRH, TRIP12, UBA1, UBA6, UBA7, VRK3

Genes annotated directly: involved in, IEA; ISS (14):
- UFL1 (UFM1 specific ligase 1)
- VCP (valosin containing protein)
- MRNIP (MRN complex interacting protein)
- MCM8 (minichromosome maintenance 8 homologous recombination repair factor)
- WDR48 (WD repeat domain 48)
- SPRTN (SprT-like N-terminal domain)
- PARP1 (poly(ADP-ribose) polymerase 1)
- RNF8 (ring finger protein 8)
- NSMCE1 (NSE1 homolog, SMC5-SMC6 complex component)
- PCLAF (PCNA clamp associated factor)
- INIP (INTS3 and NABP interacting protein)
- CENPS (centromere protein S)
- HPF1 (histone PARylation factor 1)
- ALKBH7 (alkB homolog 7)

Genes annotated directly: involved in, IBA; IEA (10):
- BAZ1B (bromodomain adjacent to zinc finger domain 1B)
- CDKN2AIP (CDKN2A interacting protein)
- HELB (DNA helicase B)
- KIN (Kin17 DNA and RNA binding protein)
- LYN (LYN proto-oncogene, Src family tyrosine kinase)
- MDC1 (mediator of DNA damage checkpoint 1)
- PAXIP1 (PAX interacting protein 1)
- SIRT1 (sirtuin 1)
- SLF2 (SMC5-SMC6 complex localization factor 2)
- STK11 (serine/threonine kinase 11)

Genes annotated directly: involved in, ISS (28):
ALKBH8 APLF BATF BCL6 CCND1 ENDOG ERCC8 FBXW7 FOXO1 IKBKG MASTL MCM7 MCM9 NABP2 NUPR2 PAK1 POLB PSME4 RNF168 SAMHD1 SIRT4 SMARCAL1 STK38 TIGAR TP53
TTC5 USP10 ZDHHC20

Genes annotated directly: involved in, ISS; IEA (10):
ATAD3A BCL3 DCUN1D5 ERCC6L2 MYC NKX3-1 NSMCE4A RAD51 RNF169 ZRANB3

Genes annotated directly: involved in, ISS; IBA (8):
ZDHHC16, CGAS, MACROD1, CHD1L, UBE2T, VRK1, CHCHD6, DCPH1
